establishment of melanosome localization
Homo sapiens, Harmonizome dataset GO Biological Process Annotations 2015

The directed movement of a melanosome to a specific location. (Gene Ontology, GO_0032401)

Link: http://amigo.geneontology.org/amigo/term/GO:0032401
Set type: biological process

Genes (24):
- ARL6 (ARF like GTPase 6)
- ASIP (agouti signaling protein)
- BBS2 (Bardet-Biedl syndrome 2)
- BBS4 (Bardet-Biedl syndrome 4)
- BBS5 (Bardet-Biedl syndrome 5)
- BBS7 (Bardet-Biedl syndrome 7)
- BLOC1S3 (biogenesis of lysosomal organelles complex 1 subunit 3)
- BLOC1S5 (biogenesis of lysosomal organelles complex 1 subunit 5)
- BLOC1S6 (biogenesis of lysosomal organelles complex 1 subunit 6)
- DCTN1 (dynactin subunit 1)
- DCTN2 (dynactin subunit 2)
- GPR143 (G protein-coupled receptor 143)
- MAP2K1 (mitogen-activated protein kinase kinase 1)
- MKKS (MKKS centrosomal shuttling protein)
- MREG (melanoregulin)
- MYO5A (myosin VA)
- RAB11A (RAB11A, member RAS oncogene family)
- RAB11B (RAB11B, member RAS oncogene family)
- RAB17 (RAB17, member RAS oncogene family)
- RAB1A (RAB1A, member RAS oncogene family)
- RAB25 (RAB25, member RAS oncogene family)
- RAB27A (RAB27A, member RAS oncogene family)
- RAB27B (RAB27B, member RAS oncogene family)
- SHROOM2 (shroom family member 2)
